# trophoblast stem cell

Organism: Homo sapiens
Source: Harmonizome dataset TISSUES Text-mining Tissue Protein Expression Evidence Scores
Set type: tissue
Association: protein-tissue associations from automated text-mining of biomedical literature
Measurement: association by text-mining

Tanaka et al have reported that a culture of mouse blastocysts or early postimplantation trophoblasts in the presence of FGF-4 permits the isolation of permanent trophoblast stem cell lines. (BRENDA Tissue and Enzyme Source Ontology, BTO_0004774)

Genes (146):
FGF4 EOMES ESRRB ASCL2 CDX2 ELF5 HAND1 GCM1 PRKAA1 OSBPL5 MBD3 GJB5 PHLDA2 OVOL2 ESX1 SFMBT2 TFAP2C ID2 HMX2 NAP1L4 THAP11 BPTF PCDH12 MAP3K4 GJB3
FGF11 FGF1 LIFR EED SOX15 ALKBH1 NANOG FGF22 CSH1 H2AZ1 H2AC20 H2AC18 H2AC19 FRS2 FGF14 NCOA6 ME3 KLF5 FOXD3 WDR20 NODAL MAPK9 SOCS3 ID1 FGF13
HIF1A H3-7 H3-3A H3-3B DLL3 DTX1 CSH2 PLS3 CTCF TFEB EGFL7 TFAP2A POU5F1 MAX POU2F1 KLF4 INHBA DDAH2 FOSL1 GATA6 CDKN1C SMARCA4 FGF17 F2R GPT2
BCL2L11 IL1R2 PALLD GMNN CCNE2 KCNQ1 SOX2 TLR1 SATB2 CHEK1 ATRX DDAH1 SATB1 LIMK1 TET2 JUNB SLC7A5 PLK4 KDM1A DCTD MRC1 BMP4 FGF5 MAPKAPK2 SH3BP5
GPT CNR1 PARG ETS2 PCSK6 H2AB1 H2AB2 HLA-G HSD17B1 MAPK8 GADD45B GATA3 AK6 MACROH2A1 NOTCH1 PPARG SALL4 TLR6 CCNE1 DLL1 PTMS HDAC4 IMMT ANO1 CDH11
TLR3 SOS1 PKD1P6 FGF9 MDM2 TRAC ZHX2 RXRA DLL4 MAP2K1 TGFB1 CLDN4 PLK1 PKD1 HSD17B6 PLCG1 NTF4 LGALS7 CLDN7 ANPEP NGF
